Organism: Mus musculus
Source: CellMarker 2.0
Tissue: Ovary
Condition: normal

Marker genes (3):
- Cd3e (CD3 antigen, epsilon polypeptide): reported as CD3; experiment (PMID 31940494)
- CD8: experiment (PMID 31940494)
- Ptprc (protein tyrosine phosphatase receptor type C): experiment (PMID 31940494)

Cell type: CD8+ T cell, Ovary
Cell Ontology: CL:0000625
Papers: Mouse Ovarian Cancer Models Recapitulate the Human Tumor Microenvironment and Patient Response to Treatment. Cell reports 2020 (PMID 31940494)
